Organism: Mus musculus
Source: Enrichr library Azimuth 2023
Set type: marker genes of a cell type
Resource: https://azimuth.hubmapconsortium.org/

Genes (9):
Cdh9, Elmo1, Galntl6, Gm30835, Grin3a, Htr1a, Nxph1, Pdyn, Ryr3

Set: Mouse Motor Cortex-cluster-Sst+ Htr1a+ GABAergic Neuron
